negative regulation of glycoprotein metabolic process (GO:1903019)
Homo sapiens, miEAA, GO Annotations indirect mature

microRNAs (3):
hsa-miR-9-5p, hsa-miR-21-5p, hsa-miR-224-5p
